Hereditary Multiple Exostoses
Homo sapiens, DisGeNET, all sources

UMLS: C0015306
Class: Congenital Abnormality

Score 0.3 or more (3):
EXT1, EXT2, PTPN11

Score 0.1 to 0.3 (1):
SHOX

Score below 0.1, mostly text-mined (28):
EXT3, HPSE, EXTL2, EXTL3, HSPG2, MMP12, SDC2, TRPS1, ACVR2A, ACAN, CALCA, MAP3K8, CTNNB1, GPC4, FGF9, SFN, LDLR, MSX2, NOTCH1, STATH, SULT1E1, TCF7L2, LEMD3, ALX4, UXS1,
SLC30A8, SLC35B2, SAMD12
